Kinase: CDK8 (cyclin dependent kinase 8)
Species: Homo sapiens
Database: PTMsigDB
Category: kinase substrate sites curated by PhosphoSitePlus

Substrates and sites (7):
- CCNH (cyclin H): S304; S5
- E2F1 (E2F transcription factor 1): S375
- NOTCH1 (notch receptor 1): S2513; T2511; S2516
- P68431: S10
- SMAD1 (SMAD family member 1): S195; S187; S206; S214
- SMAD3 (SMAD family member 3): T179; S213; S208
- STAT1 (signal transducer and activator of transcription 1): S727
